negative regulation of extrinsic apoptotic signaling pathway
Homo sapiens, Harmonizome dataset GO Biological Process Annotations

Any process that stops, prevents or reduces the frequency, rate or extent of extrinsic apoptotic signaling pathway. (Gene Ontology, GO_2001237)

Link: http://amigo.geneontology.org/amigo/term/GO:2001237
Set type: biological process
Association: gene-biological process associations from curated gene annotations
Measurement: association by literature curation

Genes (92):
- ACVR1 (activin A receptor type 1)
- AKT1 (AKT serine/threonine kinase 1)
- AR (androgen receptor)
- ARHGEF2 (Rho/Rac guanine nucleotide exchange factor 2)
- BCL2 (BCL2 apoptosis regulator)
- BCL2L1 (BCL2 like 1)
- BCL2L10 (BCL2 like 10)
- BIRC6 (baculoviral IAP repeat containing 6)
- BMP5 (bone morphogenetic protein 5)
- BRCA1 (BRCA1 DNA repair associated)
- CFLAR (CASP8 and FADD like apoptosis regulator)
- COL2A1 (collagen type II alpha 1 chain)
- CSF2 (colony stimulating factor 2)
- CTNNA1 (catenin alpha 1)
- CTTN (cortactin)
- CX3CL1 (C-X3-C motif chemokine ligand 1)
- CX3CR1 (C-X3-C motif chemokine receptor 1)
- DAB2 (DAB adaptor protein 2)
- DAPK1 (death associated protein kinase 1)
- ELAPOR1 (endosome-lysosome associated apoptosis and autophagy regulator 1)
- EYA1 (EYA transcriptional coactivator and phosphatase 1)
- FGA (fibrinogen alpha chain)
- FGB (fibrinogen beta chain)
- FGF10 (fibroblast growth factor 10)
- FGG (fibrinogen gamma chain)
- FYN (FYN proto-oncogene, Src family tyrosine kinase)
- GAS1 (growth arrest specific 1)
- GATA1 (GATA binding protein 1)
- GCLC (glutamate-cysteine ligase catalytic subunit)
- GCLM (glutamate-cysteine ligase modifier subunit)
- GDNF (glial cell derived neurotrophic factor)
- GFRAL (GDNF family receptor alpha like)
- GPX1 (glutathione peroxidase 1)
- GSTP1 (glutathione S-transferase pi 1)
- HGF (hepatocyte growth factor)
- HMGB2 (high mobility group box 2)
- HMOX1 (heme oxygenase 1)
- HTT (huntingtin)
- ICAM1 (intercellular adhesion molecule 1)
- IFI6 (interferon alpha inducible protein 6)
- IGF1 (insulin like growth factor 1)
- IL19 (interleukin 19)
- IL1A (interleukin 1 alpha)
- IL1B (interleukin 1 beta)
- IL4 (interleukin 4)
- IL7 (interleukin 7)
- ITGA6 (integrin subunit alpha 6)
- ITGAV (integrin subunit alpha V)
- LGALS3 (galectin 3)
- LMNA (lamin A/C)
- MAP2K5 (mitogen-activated protein kinase kinase 5)
- MAPK7 (mitogen-activated protein kinase 7)
- MCL1 (MCL1 apoptosis regulator, BCL2 family member)
- NOL3 (nucleolar protein 3)
- NOS3 (nitric oxide synthase 3)
- NRP1 (neuropilin 1)
- PAK5 (p21 (RAC1) activated kinase 5)
- PARK7 (Parkinsonism associated deglycase)
- PEA15 (proliferation and apoptosis adaptor protein 15)
- PELI3 (pellino E3 ubiquitin protein ligase family member 3)
- PF4 (platelet factor 4)
- PHIP (PHIP subunit of CUL4-Ring ligase complex)
- PSEN2 (presenilin 2)
- PSME3 (proteasome activator subunit 3)
- RAF1 (Raf-1 proto-oncogene, serine/threonine kinase)
- RB1CC1 (RB1 inducible coiled-coil 1)
- RELA (RELA proto-oncogene, NF-kB subunit)
- RFFL (ring finger and FYVE like domain containing E3 ubiquitin protein ligase)
- RIPK1 (receptor interacting serine/threonine kinase 1)
- RNF34 (ring finger protein 34)
- RPS6KB1 (ribosomal protein S6 kinase B1)
- SCG2 (secretogranin II)
- SCRT2 (scratch family transcriptional repressor 2)
- SERPINE1 (serpin family E member 1)
- SFRP2 (secreted frizzled related protein 2)
- SGMS1 (sphingomyelin synthase 1)
- SH3RF1 (SH3 domain containing ring finger 1)
- SIAH2 (siah E3 ubiquitin protein ligase 2)
- SNAI2 (snail family transcriptional repressor 2)
- SRC (SRC proto-oncogene, non-receptor tyrosine kinase)
- STRADB (STE20 related adaptor beta)
- TCF7L2 (transcription factor 7 like 2)
- TERT (telomerase reverse transcriptase)
- TGFBR1 (transforming growth factor beta receptor 1)
- THBS1 (thrombospondin 1)
- TMBIM1 (transmembrane BAX inhibitor motif containing 1)
- TNF (tumor necrosis factor)
- TNFAIP3 (TNF alpha induced protein 3)
- UNC5B (unc-5 netrin receptor B)
- YAP1 (Yes1 associated transcriptional regulator)
- ZC3HC1 (zinc finger C3HC-type containing 1)
- ZMYND11 (zinc finger MYND-type containing 11)
